pyruvate decarboxylase deficiency pathway
Homo sapiens, Rat Genome Database Pathway Ontology annotations

Identifier: PW:0001752
Synonyms: pyruvate dehydrogenase complex deficiency pathway; pyruvate dehydrogenase deficiency pathway
Parent terms: is a inborn error of pyruvate metabolism pathway
Child terms with annotated genes: pyruvate dehydrogenase E1 deficiency pathway (22); pyruvate dehydrogenase E2 deficiency pathway (21); pyruvate dehydrogenase E3 deficiency pathway (21)
Evidence codes: EXP inferred from experiment

Genes annotated directly: EXP from SMPDB (22):
- LDHAL6A (lactate dehydrogenase A like 6A)
- ACYP1 (acylphosphatase 1)
- ACAT1 (acetyl-CoA acetyltransferase 1)
- DLD (dihydrolipoamide dehydrogenase)
- ACACA (acetyl-CoA carboxylase alpha)
- ME2 (malic enzyme 2)
- DLAT (dihydrolipoamide S-acetyltransferase)
- ME1 (malic enzyme 1)
- PDHA1 (pyruvate dehydrogenase E1 subunit alpha 1)
- ACSS2 (acyl-CoA synthetase short chain family member 2)
- GRHPR (glyoxylate and hydroxypyruvate reductase)
- HAGH (hydroxyacylglutathione hydrolase)
- ALDH2 (aldehyde dehydrogenase 2 family member)
- MDH1 (malate dehydrogenase 1)
- LDHD (lactate dehydrogenase D)
- AKR1B1 (aldo-keto reductase family 1 member B)
- PCK1 (phosphoenolpyruvate carboxykinase 1)
- ACOT12 (acyl-CoA thioesterase 12)
- PDHB (pyruvate dehydrogenase E1 subunit beta)
- PKLR (pyruvate kinase L/R)
- PC (pyruvate carboxylase)
- GLO1 (glyoxalase I)

Further genes annotated to more specific terms (16):
- IDH3B (isocitrate dehydrogenase (NAD(+)) 3 non-catalytic subunit beta)
- IDH3A (isocitrate dehydrogenase (NAD(+)) 3 catalytic subunit alpha)
- SDHB (succinate dehydrogenase complex iron sulfur subunit B)
- IDH3G (isocitrate dehydrogenase (NAD(+)) 3 non-catalytic subunit gamma)
- CS (citrate synthase)
- DLST (dihydrolipoamide S-succinyltransferase)
- SUCLG2 (succinate-CoA ligase GDP-forming subunit beta)
- FH (fumarate hydratase)
- MDH2 (malate dehydrogenase 2)
- MPC1 (mitochondrial pyruvate carrier 1)
- ACO2 (aconitase 2)
- SDHA (succinate dehydrogenase complex flavoprotein subunit A)
- SDHD (succinate dehydrogenase complex subunit D)
- OGDH (oxoglutarate dehydrogenase)
- SUCLG1 (succinate-CoA ligase GDP/ADP-forming subunit alpha)
- SDHC (succinate dehydrogenase complex subunit C)
